negative regulation of adenylate cyclase activity
Rattus norvegicus, Gene Ontology annotations

Any process that stops, prevents, or reduces the frequency, rate or extent of adenylate cyclase activity.

Identifier: GO:0007194
Synonyms: down regulation of adenylate cyclase activity; down-regulation of adenylate cyclase activity; downregulation of adenylate cyclase activity; negative regulation of adenylyl cyclase activity
Parent terms: is a negative regulation of catalytic activity; is a regulation of adenylate cyclase activity
Aspect: biological process
Evidence codes: IDA direct assay

Genes annotated directly (1):
- Akap5 (A-kinase anchoring protein 5): involved in, IDA PMID:22976297
